Organism: Homo sapiens
Source: Enrichr library Rare Diseases AutoRIF ARCHS4 Predictions
Set type: genes associated with a disease
Resource: https://amp.pharm.mssm.edu/geneshot/

Genes (200):
ABCD1, ACSL1, ADA2, ADGRE2, ADORA2A, AMPD3, ANXA11, AOAH, AP5B1, APOBR, APOL3, APOL6, AQP9, ARAP1, ARHGAP27, ARHGAP30, ARRB2, BCL3, C1QC, C3AR1, C5AR1, CASP5, CCR1, CCR5, CCRL2,
CD274, CD4, CD40, CD53, CD68, CEBPB, CHMP4B, CMPK2, CREG1, CTSH, CTSS, CTSZ, CYBA, CYBB, CYTH1, CYTH4, DHX58, EFHD2, EHBP1L1, EHD1, ELF4, ELL, EMILIN2, EPSTI1, FCER1G,
FCGRT, FGR, FLVCR2, FMNL1, FURIN, GAK, GBP1, GBP2, GMIP, GPR132, GPR84, GPSM3, GRAMD1A, GRINA, GRN, HCK, HCLS1, HELZ2, HLA-A, HLA-B, HLA-DRB1, HLA-E, ICAM1, IFI30, IFI35,
IFIH1, IFNGR2, IL10RA, IL15RA, IL1RN, IL6R, IRF1, IRF5, IRF7, IRF9, ISG20, ITGAX, KLF13, LACTB, LAP3, LAPTM5, LCP1, LCP2, LGALS9, LILRB1, LILRB2, LILRB3, LILRB4, LITAF, LSP1,
LYN, MAN2B1, MAP2K3, MAPKAPK2, MGAT1, MMP19, MOB3C, MPEG1, MSC, MVP, MX2, MYO1G, MYO9B, NCF2, NCKAP1L, NFKB1, NFKB2, NFKBIE, NINJ1, NLRC5, NOD2, NPL, NUCB1, OAS1, OAS2,
OASL, OGFR, OSCAR, PARP10, PARP12, PARP14, PFKFB3, PIK3AP1, PIK3R5, PILRA, PIM3, PLAUR, PLEKHO1, PLEKHO2, PML, PPP1R18, PRKCD, PSAP, PTPN1, PTPN6, RAPGEF1, RASSF5, RELB, RHOG, RIN3,
RNF19B, RPS6KA1, SBNO2, SECTM1, SH3BP1, SHFL, SIGLEC1, SIGLEC9, SIRPA, SLAMF1, SLAMF7, SLC15A3, SLC2A6, SLC43A2, SOCS1, SOD2, SPI1, SQOR, STAT5A, STAT6, STK40, STX11, STXBP2, TAP1, TCIRG1,
TEP1, THEMIS2, TICAM1, TLR2, TLR8, TMBIM1, TMEM127, TNF, TNFAIP2, TNFAIP8, TNFRSF14, TNFRSF1B, TNIP1, TOM1, TPP1, TRAF1, TRIM25, TYMP, TYROBP, UNC93B1, VASP, VAV1, WAS, ZC3H12A, ZNFX1

Set: Trichuriasis
